# RARB

Organism: Homo sapiens
Source: miEAA, miRTarBase mature

microRNAs (27):
hsa-let-7c-5p hsa-miR-1-3p hsa-miR-106a-5p hsa-miR-146a-5p hsa-miR-146b-5p hsa-miR-15a-5p hsa-miR-15b-5p hsa-miR-16-2-3p hsa-miR-16-5p hsa-miR-195-5p hsa-miR-30c-5p hsa-miR-33a-3p hsa-miR-424-5p hsa-miR-4307 hsa-miR-497-5p hsa-miR-545-5p hsa-miR-548ae-3p hsa-miR-548ah-3p hsa-miR-548aj-3p hsa-miR-548am-3p hsa-miR-548aq-3p hsa-miR-548c-3p hsa-miR-548j-3p hsa-miR-548x-3p hsa-miR-578
hsa-miR-6792-5p hsa-miR-6838-5p
